# positive regulation of cell cycle

Organism: Homo sapiens
Source: Harmonizome dataset GO Biological Process Annotations 2015
Set type: biological process

Any process that activates or increases the rate or extent of progression through the cell cycle. (Gene Ontology, GO_0045787)

Genes (280):
ABL1 ADAM17 AIF1 AKT1 ANKRD17 ANXA1 APEX1 APP ASCL1 ASNS ATM ATRX AURKA AURKB AURKC BCL2L11 BECN1 BRCA1 BRCA2 BRD4 BTC C6orf89 CALR CAMK2B CASP2
CCAR2 CCN2 CCNB1 CCND1 CCND2 CCND3 CCNY CCPG1 CD28 CDC25B CDC42 CDC45 CDC6 CDC7 CDK1 CDK10 CDK2 CDK4 CDK5R1 CDKN1A CDKN1B CENPV CIT CITED2 COP1
CRADD CRLF3 CSPP1 CUL3 CUL4A CUL4B CXCR5 CYP1A1 DAB2IP DAZL DBF4B DDX3X DLGAP5 DMRT1 DRD2 DRD3 DUSP3 DYNC1LI1 E2F7 E2F8 ECT2 EDN1 EDN3 EGF EGFR
EIF4E EIF4EBP1 EPGN EREG ESPL1 FAP FGF10 FGF8 FGFR1 FGFR2 FOSL1 FOXA1 GATA6 GEN1 GIPC1 GML GTSE1 HCFC1 HES1 HMGA2 HOXA13 HSPA2 ID2 IGF1 IGF1R
IGF2 IL1A IL1B INO80 INS INSM1 INSR KCNA5 KIF14 KIF23 KIF3B LRP5 LRP6 LSM10 LSM11 MAD2L1 MAP10 MAPRE3 MDM2 MED1 MED25 MEPCE MRGPRX2 MSX1 MSX2
MTBP MUC1 MYBBP1A MYOG NANOG NDRG1 NEUROG1 NKX3-1 NPM2 NR2E1 NR4A3 NSMCE2 NUDT16 NUSAP1 OR1A2 OR2A4 OVOL1 PAFAH1B1 PBX1 PCID2 PDGFB PDGFRB PGGT1B PHIP PHOX2B
PIDD1 PIWIL2 PKD1 PKD2 PKN2 PKP4 PLCB1 PLK1 PLK4 PLRG1 PML PPP1R1C PRDM9 PRKACA PRKCA PRKCE PROX1 PSMA1 PSMA2 PSMA3 PSMA4 PSMA5 PSMA6 PSMA7 PSMA8
PSMB1 PSMB10 PSMB11 PSMB2 PSMB3 PSMB4 PSMB5 PSMB6 PSMB7 PSMB8 PSMB9 PSMC1 PSMC2 PSMC3 PSMC4 PSMC5 PSMC6 PSMD1 PSMD10 PSMD11 PSMD12 PSMD13 PSMD14 PSMD2 PSMD3
PSMD4 PSMD5 PSMD6 PSMD7 PSMD8 PSMD9 PSME1 PSME2 PSME3 PSME4 PSMF1 PSRC1 PTEN PTPN11 RAB11A RACGAP1 RAD51B RAD51C RARA RB1 RCC2 RGCC RHNO1 RHOA RNF112
ROCK2 RPS15A RPS27A RPS6KB1 RRP8 RXFP3 SH2B1 SIN3A SIRT2 SLC6A4 SMC5 SOX15 SOX4 SPAST SPDYA SPHK1 SRC SRPK2 SSTR5 STAT5A STAT5B STIL STXBP4 SVIL TAL1
TAS1R2 TAS2R13 TBX3 TGFA TGFB1 TGFB2 TMOD3 TNF TP53 TPR TRIAP1 TRIM21 TRIM32 UBA52 UBB UBC UBE2B UBE2C UBE2E2 UHRF2 USP19 USP2 USP22 VPS4B WIZ
WNT10B WNT4 WNT5A XRCC3 ZNF16

Link: http://amigo.geneontology.org/amigo/term/GO:0045787
